Organism: Homo sapiens
Source: miEAA, GO Annotations indirect mature

microRNAs (17):
- hsa-miR-192-5p
- hsa-miR-215-5p
- hsa-miR-26b-5p
- hsa-miR-3190-5p
- hsa-miR-335-5p
- hsa-miR-3675-3p
- hsa-miR-3926
- hsa-miR-4433a-3p
- hsa-miR-4470
- hsa-miR-4684-5p
- hsa-miR-4768-3p
- hsa-miR-4786-5p
- hsa-miR-548as-3p
- hsa-miR-548s
- hsa-miR-6771-3p
- hsa-miR-6849-3p
- hsa-miR-942-3p

microRNA set: protein sulfhydration (GO:0044524)
